Organism: Homo sapiens
Source: ChEA3 tissue library, lymphatic
Content: genes co-expressed with the factor in samples of this tissue

Co-expressed genes (300):
EIF5B, KPNB1, NPM1, RAC1, GNAI2, PPM1G, KHDRBS1, HNRNPAB, SET, SYNCRIP, TAF15, KCMF1, CBX1, HNRNPA3, HDGF, FXR1, SERBP1, SSB, GLYR1, GNB1, C1QBP, CHMP4B, CDV3, EIF3A, MARCKSL1,
RPL22, EIF2AK1, CFDP1, CTB-50L17.10, SART1, HNRNPUL2, UTP14A, NCBP2, MORF4L1, PDAP1, SNX3, PRPF19, APEX1, SRP72, KMT5A, DRAP1, HNRNPA3P1, HNRNPM, IPO7, TSLIG3A, PEA15, OLA1, TOP1, CTSZ, TRIM44,
RTF1, NSA2, ALYREF, YWHAE, NDUFAF2, DBN1, LSM14A, DDX42, YWHAH, DHFR, MTIF2, ANP32A, EIF4HP1, RP11-51F16.8, MAP4K4, NFE2L1, CCDC112, PHF23, HNRNPD, DNAJC21, SRP9P1, RPL6, ENSA, MEX3A, UBE2E1,
UBTD2, RPS10-NUDT3, SOBP, IKBKGP1, UBQLN4, PPIG, RAD23B, YWHAG, MAGEF1, GSPT1, HNRNPA3P10, GPATCH4, PPP1R14B, HNRNPUL1, RRAS2, AFG3L2, ESF1, NUCLEOLIN, SEC63, CARM1, CFAP53, MAPKAP1, PPP1CC, YBX1P10, ELAVL1,
RP11-73M18.2, SENP3, BOD1, UBA2, GNRHR2P1, DDX1, TSR3, ZC3H15, ZNF428, GDI2, NLN, GSK3A, YKT6, CALM3, HMGA1, HADHA, KHSRP, EIF3J, RUFY1, NOLC1, RPL7P1, SSRP1, BAZ1B, METAP2, HNRNPA3P3,
ZFP91, RPL7P37, RP11-305B6.1, LMNB2, C22orf46P, ING2, SLBP, PHF14, RGS7, RAB5C, DYNLL2, NARS1, NSUN2, RDH14, U2AF2, IKBIP, SLC25A6, EBNA1BP2, PPIAP9, DDX21, SFPQ, IFNGR2, RPL27, ANP32B, TMEM248,
NACA, HSP90B1, ERP29, TOP1MT, PABPN1, RPL12P26, DHX33, PDCD2, HNRNPA1P13, FTH1P2, LMNB1, RP11-244F12.1, HNRNPA3P5, BFAR, EIF3E, HSP90AB1, RWDD2B, SPINDOC, SPATA12, LARP1, SEC62, CCNYL1, MARCKS, RPL12P16, ACTR2,
HNRNPH3, UBE2K, SMARCB1, HNRNPA2B1, MS4A8, FAM3C2P, ZC3H7B, UPF3A, NPM1P42, EBAG9, PDCD7, FAM120A, LSM14B, AP3S1, PAIP1, PDLIM1, ABCD1P4, RP11-756G12.1, RPS24, AC009963.5, UBE2Q1, RRP15, LSM12, PABPC4, PSIP1,
NOL7, PFDN2, ZFAND3, RPL39P5, NPM1P24, MYO1E, CDCA7L, SMARCC1, CCT6A, TFDP1, HNRNPA1L3, YBX1P2, ARF3, SRSF9, UBP1, NETO2, ZC3H18, NACC1, RPL12, RP1-241P17.4, FCF1, HDAC2, RAB1A, UBE2E2, PES1,
CLIP3, COTL1, PPP2CB, UBE2Z, NPM1P5, HNRNPA1P28, RBM8B, EIF2S2, AC092106.2, SARNP, RAB13, ZNF532, ZNF185, MTATP6P1, RPS11, MTCO3P12, PCMTD1P7, TIPE1, CDK11B, UBXN1, FBL, RPL7P23, PAICS, RPL7P9, GTF2E2,
RRAGC, CCZ1, REXO4, TSR2, CCDC191, RP4-613B23.5, ZNF804A, SF3B2, PRR11, ANKRD13B, RPL18AP3, RP11-356M20.2, NPM1P32, ATPAF1, TSLIG3B, NMT1, DDX50, RPL22P18, RALA, ILF2, RUVBL1, RPL23, EIF1P3, MDK, DDX54,
GTF2IP4, TMA16, HOXA2, RP11-570P14.1, DYNC1I2, AP000275.65, RPL7P4, IGF2BP2, GNL2, HDAC1, SLC4A11, FAM168B, PSME3IP1, PRR36, RPL26, RP11-598P20.5, BTBD1, HNRNPL, NPM1P27, GAR1, MSANTD3, CTD-2410N18.5, CDC25A, WASF1, ZMAT2

Transcription factor: YBX1 (Y-box binding protein 1)
